# DNA/DNA annealing activity

Organism: Pseudomonas aeruginosa PAO1
Source: Gene Ontology annotations
Aspect: molecular function
Evidence codes: IBA biological aspect of ancestor

An activity that facilitates the formation of a complementary double-stranded DNA molecule.

Genes annotated directly (1):
- PA0021 (hypothetical protein): enables, IBA

Identifier: GO:1990814
Synonyms: DNA reannealing activity
Parent terms: is a single-stranded DNA binding; is a catalytic activity, acting on DNA; is a annealing activity
